ruffle
Drosophila melanogaster, Gene Ontology annotations

Projection at the leading edge of a crawling cell; the protrusions are supported by a microfilament meshwork.

Identifier: GO:0001726
Parent terms: is a plasma membrane bounded cell projection; part of cell leading edge
Child terms with annotated genes: ruffle membrane (2)
Aspect: cellular component
Evidence codes: IBA biological aspect of ancestor; IDA direct assay; IEA electronic annotation; TAS traceable author statement

Genes annotated directly (7):
- CG6805 (uncharacterized protein): is active in, IBA
- mbc (myoblast city): located in, TAS PMID:10449347
- rhea (rhea): located in, IEA
- Pak3 (Pak3): located in, IDA PMID:15777717
- Rac1 (Rac1): located in, IDA PMID:15777717
- CG9784 (uncharacterized protein): is active in, IBA
- Cortactin (cortactin): located in, IEA

Further genes annotated to more specific terms (2):
- sl (small wing)
- Efa6 (Exchange factor for Arf 6)
